microRNA set: LRRC27
Species: Homo sapiens
Database: miEAA, miRTarBase mature

microRNAs (35):
- hsa-miR-3065-3p
- hsa-miR-6790-3p
- hsa-miR-5697
- hsa-miR-92a-3p
- hsa-miR-6504-3p
- hsa-miR-6777-3p
- hsa-miR-4279
- hsa-miR-8062
- hsa-miR-150-5p
- hsa-miR-26a-5p
- hsa-miR-7107-5p
- hsa-miR-640
- hsa-miR-378a-5p
- hsa-miR-340-3p
- hsa-miR-5581-5p
- hsa-miR-449b-3p
- hsa-miR-1297
- hsa-miR-6778-3p
- hsa-miR-6814-5p
- hsa-miR-6513-3p
- hsa-miR-4497
- hsa-miR-6807-5p
- hsa-miR-1976
- hsa-miR-6827-3p
- hsa-miR-4297
- hsa-miR-4465
- hsa-miR-26b-5p
- hsa-miR-2276-3p
- hsa-miR-6871-3p
- hsa-miR-2681-5p
- hsa-miR-562
- hsa-miR-1234-3p
- hsa-miR-6821-3p
- hsa-miR-941
- hsa-miR-1281
